Organism: Caenorhabditis elegans
Source: WormBase phenotype annotations

Genes whose perturbation gives this phenotype (2):
- lgc-55 (Ligand-Gated ion Channel): (allele) WBPaper00039982
- tdc-1 (Tyrosine decarboxylase): (allele) WBPaper00039982

Phenotype: touch-induced suppression of head movement defective
Animals do not suppress exploratory head movements in response to anterior touch stimuli, unlike control animals.
Identifier: WBPhenotype:0002366
Parent terms: is a mechanosensation variant
